# membrane lipid biosynthetic process (GO:0046467)

Organism: Caenorhabditis elegans
Source: WormEnrichr library Coexpression Predicted GO Biological Process 2018
Set type: genes predicted for the term from their co-expression with genes already linked to it

Genes (199):
klf-1 vha-12 amt-4 aqp-1 vha-5 nkb-3 ctsa-3.1 catp-5 adt-2 C31H5.6 acox-1.4 hpo-8 strt-10 W03D8.8 haf-9 sdha-1 ahcy-1 haf-4 lon-3 slc-17.6 folt-2 dhcr-24 ndus-8 men-1 inx-16
Y7A5A.1 oatr-1 trak-1 erm-1 lys-1 vha-6 zipt-13 srdh-1 gpd-2 acox-1.2 cept-1 mppa-1 abhd-3.2 ech-5 dpy-8 pmt-2 gta-1 fat-4 phb-1 elo-3 sqt-1 ets-4 tmem-135 bas-1 wars-1
Y16B4A.2 B0303.11 catp-7 ltah-1.2 kynu-1 kcc-1 zipt-2.1 hpd-1 K12H4.7 vha-20 fbp-1 nhr-80 elo-2 nspg-6 C01B10.3 cnnm-2 ctsa-2 acl-7 kat-1 gale-1 AC3.5 gsnl-1 ZC434.9 lev-11 gba-4
fbl-1 lipl-5 asp-1 let-754 pmt-1 K02F3.2 pcp-3 mans-2 aat-6 aqp-7 Y41D4A.4 mlc-1 acox-1.5 cyc-1 pbo-4 F32H5.1 gly-5 T02G5.7 fat-6 C26B9.5 tdo-2 cpr-5 pcp-2 etfa-1 pept-1
gly-4 C14H10.3 got-1.2 nstp-2 aagr-2 spl-1 abce-1 C18B2.5 atad-3 C45E5.1 gas-1 bli-3 acs-1 cyp-33C9 R102.4 elo-1 vha-16 unc-27 vha-4 itr-1 act-5 tnt-2 Y32F6A.4 drd-1 aagr-1
pfn-2 T16G12.1 abt-4 pod-2 gba-1 Y32F6B.1 mrp-3 T25B9.9 srf-3 asg-2 R09F10.1 sptl-1 dhs-28 haao-1 aman-3 F09E5.3 alp-1 pcp-4 grd-5 asp-2 coq-1 hyl-2 nhx-8 lon-8 fozi-1
aat-4 tpi-1 ile-2 nas-37 fshr-1 pgm-1 dpyd-1 apy-1 F35C8.5 zip-3 nduf-9 R07E3.1 gob-1 fce-1 rhr-1 ldp-1 cpr-4 ech-7 snf-3 mxl-3 nhx-2 hphd-1 daf-22 nuo-5 elo-6
cpz-2 gcp-2.1 C38H2.2 Y47G6A.19 bckd-1B F56F10.1 smp-2 elo-5 csq-1 pyk-2 bcat-1 asb-2 slc-36.2 acly-1 pcp-1 sqt-2 asp-5 Y38F2AR.12 ctsa-1.1 cyp-35A2 eelo-2 asp-3 prdh-1 pgp-3
